Organism: Saccharomyces cerevisiae
Source: YeastEnrichr library GO Cellular Component 2018
Set type: genes annotated to a Gene Ontology cellular component

Genes (40):
MAM1, MAD2, BUB1, CTF13, CBF2, MAD1, FIN1, KAR9, AFT1, NDC80, ULS1, CTF3, GLC7, CEP3, BIR1, NUF2, CSM1, PLC1, KRE28, MPS1, BUB3, SGO1, MCM16, SLX8, OKP1,
STU2, CTF19, MAD3, SPC24, SPC25, NUP133, BIK1, CIN8, MIF2, IPL1, SPC105, MCM21, SLK19, MCM22, YBP2

Gene set: condensed chromosome kinetochore (GO:0000777)
